Gene set: muscular ventricular septal defect
Species: Mus musculus (genes given as human orthologs)
Database: Harmonizome dataset MPO Gene-Phenotype Associations
Description: The trabecular septum is the largest part of the interventricular septum. It extends from the membranous septum to the apex and superiorly to the infundibular septum. A defect in the trabecular septum is called muscular VSD if the defect is completely rimmed by muscle. (Human Phenotype Ontology, HP_0011623)
Link: http://www.informatics.jax.org/searches/Phat.cgi?id=MP:0010420
Set type: phenotype
Association: gene-phenotype associations from phenotyping studies of knockout mice
Measurement: association by various assays depending on phenotype

Genes (31):
- RXRA (retinoid X receptor alpha)
- PLAGL1 (PLAG1 like zinc finger 1)
- SALL4 (spalt like transcription factor 4)
- SMARCA4 (SWI/SNF related BAF chromatin remodeling complex subunit ATPase 4)
- FGF19 (fibroblast growth factor 19)
- ODAD2 (outer dynein arm docking complex subunit 2)
- CCDC39 (coiled-coil domain 39 molecular ruler complex subunit)
- CFC1 (cryptic, EGF-CFC family member 1)
- TBX5 (T-box transcription factor 5)
- CC2D2A (coiled-coil and C2 domain containing 2A)
- BAZ1B (bromodomain adjacent to zinc finger domain 1B)
- SMAD6 (SMAD family member 6)
- NOS3 (nitric oxide synthase 3)
- MEGF8 (multiple EGF like domains 8)
- TGFBR3 (transforming growth factor beta receptor 3)
- LRP2 (LDL receptor related protein 2)
- HEY2 (hes related family bHLH transcription factor with YRPW motif 2)
- FBLN1 (fibulin 1)
- TRIP11 (thyroid hormone receptor interactor 11)
- SUFU (SUFU negative regulator of hedgehog signaling)
- ADAMTS6 (ADAM metallopeptidase with thrombospondin type 1 motif 6)
- HECTD1 (HECT domain E3 ubiquitin protein ligase 1)
- PAX3 (paired box 3)
- DNAH11 (dynein axonemal heavy chain 11)
- FGFRL1 (fibroblast growth factor receptor like 1)
- DNM2 (dynamin 2)
- BMPR2 (bone morphogenetic protein receptor type 2)
- DNAAF4 (dynein axonemal assembly factor 4)
- XIRP2 (xin actin binding repeat containing 2)
- FGFR2 (fibroblast growth factor receptor 2)
- CXCR4 (C-X-C motif chemokine receptor 4)
